Organism: Homo sapiens
Source: Rat Genome Database disease ontology annotations
Evidence codes: IAGP association of genotype and phenotype

Genes annotated directly (1):
- CRELD1 (CRELD disulfide isomerase 1): IAGP from ClinVar; IAGP from ClinVar PMID:16199547; IAGP from ClinVar PMID:17576681; 2 more | susceptibility, IAGP from OMIM

Disease: Atrioventricular Septal Defect 2
Identifier: DOID:9009051
Synonyms: AVSD2; CRELD1-RELATED CONDITION
Parent terms: is a atrioventricular septal defect
